WAY-330206
Homo sapiens, Probes & Drugs

Targets (8):
- HSD17B10 (hydroxysteroid 17-beta dehydrogenase 10): biochemical pActivity 4.5
- HPGD (15-hydroxyprostaglandin dehydrogenase): biochemical pActivity 5.2
- FTL (ferritin light chain): biochemical pActivity 4.6
- PTPN11 (protein tyrosine phosphatase non-receptor type 11): biochemical pActivity 5.75
- CYP2C19 (cytochrome P450 family 2 subfamily C member 19): biochemical pActivity 5.35
- MAPT (microtubule associated protein tau): biochemical pActivity 6.4
- LEF: biochemical pActivity 4.6
- CYP2C9 (cytochrome P450 family 2 subfamily C member 9): biochemical pActivity 5.15
